microRNA set: AGAGUGA
Species: Homo sapiens
Database: miEAA, miRBase Seed family mature

microRNAs (1):
- hsa-miR-5586-3p
